# PEG3 (paternally expressed 3)

Organism: Homo sapiens
Source: ChEA3 tissue library, all tissues
Content: genes co-expressed with the factor in samples of this tissue

Co-expressed genes (300):
HLF IGFBP1 BPIFB2 AHSG ITIH2 GPC3 NR5A1 MATN3 RELN APOB AGT SERPIND1 SERPINA5 SEMA4G ITIH3 TF DHRS2 DUSP9 ASGR1 COL27A1 A2M APOH F5 C2orf72 SERPINF2
NOTUM ASGR2 MST1P2 SERPINA11 SERPINA7 C5 F2 SLC13A5 CFI TGFBR3 FREM1 ACSS3 ISM2 APOM NKD1 CRLF1 UGT2B10 ABCC2 SMLR1 IGF2 AMBP EHBP1 ELP1 C2 RP11-404G16.2
CP C4A SLC22A31 FGL1 ATRN NOMO1 CCDC183 SLC23A2 RPS6KA3 FMNL2 EPB41L1 SEC23A PROC ACSL4 EML4 TMEM181 ADGRG6 SCARB1 FGFR4 SOAT2 APOA2 CYP11A1 NR0B2 SP5 C4B_2
NOMO2 PIGZ DQX1 F11 IGSF1 C3 GPT2 LGR5 ALB SULT2A1 MBNL3 STAR AC005077.14 RP11-903H12.5 GLUD1 SLC1A2 SLC39A14 ACSL3 SERPINA1 PLCB1 ROCK2 FABP1 SNTB1 ODAM AFP
CLSTN3 FMO5 MAN1A1 PHKA2 RAB17 EPO FGFR3 ETV4 AGFG2 FBXO31 MLXIPL SERPINF1 SMARCA1 VWCE SERPINA3 ERBB3 SLC5A9 CYP17A1 MST1 RALGAPA1 SORT1 SPTBN1 KCNA2 MTSS2 RAPGEF5
BCL2L2 DGKK HNMT SLC17A9 RASGRF2 KLB VSNL1 TM9SF4 PRODH2 ATP9A HYAL1 HNF4A ATP2B2 CRYAA RRBP1 TP53INP2 KIF1B BSN SOX9 PREPL NRK CHRD GRAMD1B SLC12A5 SNAP91
RP5-1187M17.10 ABAT NGEF PAH FGG SNAP25 OBSL1 GABRA1 F10 AGAP1 CYP21A2 CPLX2 NID1 KIF5A PLCG1 G6PC1 KCNJ10 SV2B SLC6A11 CAMK2N1 FRAS1 CPNE6 ENC1 POR DNAJC6
UNC93A DLGAP1 ATP7B NEU4 SLC24A2 ABCC6P1 SELENOP MTURN SCAMP5 CADPS2 ADAM22 MAP1A TM4SF5 GNAO1 SCN2A MYRF PEG10 LONRF2 SYN2 SLC6A17 MAP4K4 GRIN2A TAB3 HS6ST1 FAIM2
SCN1A PKP4 CADM3 KANK1 SEZ6L2 KCNJ9 TRIM50 RHBG CHN1 EPB41L2 SSUH2 DCDC2 UGT2B27P ATRNL1 CAMK2A SYT1 SLC26A6 STX1B ACADSB SESTD1 TPPP SPTAN1 CHDH PIPOX DIRAS2
NAPB FTCD CA10 PEX5L PPP2R2C TRIM15 ASPSCR1 CDK18 PNCK RTKN ATP1A3 FGA GK SNX5 DNM1 PSD3 HGD DLG2 PCSK6 HIPK2 RP11-407N17.3 PRKAB2 PCYT2 MYT1L HECTD1
PHF24 SLC17A7 UNC13A ZIM2 KCNC1 FBXO2 PHYHIP ADH6 ANK2 VIL1 RAB6B AFDN UBFD1 GRIN1 TMOD2 SRCIN1 DYNC1LI2 OPCML GABRG2 AK5 PLEKHH1 PLEKHB1 RNF128 ATP2B3 MCF2L
DLG4 STXBP1 HS2ST1 PROX1 PTPRN2 GABBR2 A1CF B3GAT1 SMIM10L2A KLHL14 PNMA8B TUBB4A RIMS3 KARS1P2 SLC38A3 PRKCZ C1orf115 RAP1GAP NCDN PAQR9 KCNQ3 KCNA1 HPN STAU1 LGI3
